pyridoxal kinase activity
Canis lupus familiaris, Gene Ontology annotations

Catalysis of the reaction: ATP + pyridoxal = ADP + pyridoxal 5'-phosphate.

Identifier: GO:0008478
Parent terms: is a kinase activity; is a phosphotransferase activity, alcohol group as acceptor
Aspect: molecular function
Evidence codes: IBA biological aspect of ancestor; IEA electronic annotation

Genes annotated directly (1):
- PDXK (pyridoxal kinase): enables, IEA; IBA
